atrial septal defect, ostium secundum type
Homo sapiens, GenCC gene-disease validity submissions

Identifier: MONDO:0020434

Genes (8):
- ACTC1 (actin alpha cardiac muscle 1): supportive (autosomal dominant, Orphanet) PMID:17947298
- CITED2 (Cbp/p300 interacting transactivator with ED-rich tail 2): supportive (autosomal dominant, Orphanet) PMID:16287139
- GATA4 (GATA binding protein 4): supportive (autosomal dominant, Orphanet) PMID:12845333 PMID:15810002
- GATA6 (GATA binding protein 6): supportive (autosomal dominant, Orphanet) PMID:20631719
- MYH6 (myosin heavy chain 6): supportive (autosomal dominant, Orphanet) PMID:15735645
- NKX2-5 (NK2 homeobox 5): supportive (autosomal dominant, Orphanet) PMID:15810002 PMID:21285290
- TBX20 (T-box transcription factor 20): supportive (autosomal dominant, Orphanet) PMID:19762328
- TLL1 (tolloid like 1): supportive (autosomal dominant, Orphanet) PMID:18830233
